Organism: Mus musculus
Source: miEAA, miRWalk GO mature

microRNAs (1):
mmu-miR-297a-5p

microRNA set: GO0002161 aminoacyl trna editing activity
